Organism: Mus musculus
Source: MSigDB 2026.2.Mm, GO molecular function

Members (23):
- Dscc1 (DNA replication and sister chromatid cohesion 1)
- Mcm5 (minichromosome maintenance complex component 5)
- Pif1 (PIF1 5'-to-3' DNA helicase)
- Polq (polymerase (DNA directed), theta)
- Dhx9 (DExH-box helicase 9)
- Chtf18 (CTF18, chromosome transmission fidelity factor 18)
- Chtf8 (CTF8, chromosome transmission fidelity factor 8)
- Rfc5 (replication factor C (activator 1) 5)
- Mcm2 (minichromosome maintenance complex component 2)
- Dna2 (DNA replication helicase/nuclease 2)
- Rfc3 (replication factor C (activator 1) 3)
- Rfc4 (replication factor C (activator 1) 4)
- Mcm4 (minichromosome maintenance complex component 4)
- Mcm7 (minichromosome maintenance complex component 7)
- Mcm9 (minichromosome maintenance 9 homologous recombination repair factor)
- Wrnip1 (Werner helicase interacting protein 1)
- Mcm3 (minichromosome maintenance complex component 3)
- Helq (helicase, POLQ-like)
- Mcm8 (minichromosome maintenance 8 homologous recombination repair factor)
- Mcm6 (minichromosome maintenance complex component 6)
- Helb (helicase (DNA) B)
- Rad51 (RAD51 recombinase)
- Rfc2 (replication factor C (activator 1) 2)

Gene set: GOMF_SINGLE_STRANDED_DNA_HELICASE_ACTIVITY
single-stranded DNA helicase activity
Exact source: GO:0017116
